Organism: Homo sapiens
Source: miEAA, NPInter mature

microRNAs (51):
- hsa-miR-103a-2-5p
- hsa-miR-106a-3p
- hsa-miR-106b-3p
- hsa-miR-107
- hsa-miR-1183
- hsa-miR-1237-3p
- hsa-miR-1272
- hsa-miR-1301-3p
- hsa-miR-147a
- hsa-miR-17-3p
- hsa-miR-182-3p
- hsa-miR-20a-3p
- hsa-miR-20b-3p
- hsa-miR-301a-3p
- hsa-miR-301b-3p
- hsa-miR-302a-3p
- hsa-miR-302b-3p
- hsa-miR-302c-3p
- hsa-miR-302d-3p
- hsa-miR-302e
- hsa-miR-3119
- hsa-miR-3137
- hsa-miR-3140-3p
- hsa-miR-3159
- hsa-miR-3182
- hsa-miR-372-3p
- hsa-miR-373-3p
- hsa-miR-379-3p
- hsa-miR-4320
- hsa-miR-448
- hsa-miR-454-3p
- hsa-miR-519a-3p
- hsa-miR-519b-3p
- hsa-miR-519c-3p
- hsa-miR-519d-3p
- hsa-miR-520a-3p
- hsa-miR-520b-3p
- hsa-miR-520c-3p
- hsa-miR-520d-3p
- hsa-miR-520e-3p
- hsa-miR-526b-3p
- hsa-miR-541-3p
- hsa-miR-548k
- hsa-miR-553
- hsa-miR-573
- hsa-miR-578
- hsa-miR-624-3p
- hsa-miR-627-5p
- hsa-miR-644a
- hsa-miR-675-3p
- hsa-miR-93-3p

microRNA set: SLC40A1
